# KLC4

Organism: Homo sapiens
Source: miEAA, miRTarBase mature

microRNAs (2):
hsa-miR-1180-3p, hsa-miR-335-5p
